GO term: modification-dependent protein catabolic process
Species: Rattus norvegicus
Database: Gene Ontology annotations
Description: The chemical reactions and pathways resulting in the breakdown of a protein or peptide by hydrolysis of its peptide bonds, initiated by the covalent modification of the target protein.
Identifier: GO:0019941
Synonyms: modification-dependent protein breakdown; modification-dependent protein catabolism; modification-dependent protein degradation; modification-dependent proteolysis; modification-initiated protein catabolic process; modification-initiated protein catabolism
Parent terms: is a protein catabolic process; is a modification-dependent macromolecule catabolic process
Child terms with annotated genes: ubiquitin-dependent protein catabolic process (590); prenylated protein catabolic process (2); oxidation-dependent protein catabolic process (1)
Aspect: biological process
Further genes annotated only to more specific terms: 590
Evidence codes: IBA biological aspect of ancestor; IEA electronic annotation; ISO sequence orthology

Genes annotated directly (4):
- Isg15 (ISG15 ubiquitin-like modifier): acts upstream of or within, ISO | involved in, IBA
- Uba7 (ubiquitin-like modifier activating enzyme 7): acts upstream of or within, ISO
- Ube2l3 (ubiquitin-conjugating enzyme E2L 3): involved in, IEA
- Ube2l6 (ubiquitin-conjugating enzyme E2L 6): acts upstream of or within, ISO | involved in, IEA

Genes annotated directly: involved in, IBA (8):
Ubbl1, Uba52, Ubc, Ubb, Nedd8, Fau, Ubcl1, Rps27a
